Organism: Homo sapiens
Source: DisGeNET, all sources
Class: Disease or Syndrome

Score 0.3 or more (1):
CTSC

Score 0.1 to 0.3 (8):
POSTN, SIGLEC5, IL1A, IL1B, IL6, IL10, TNF, OSTCP2

Score below 0.1, mostly text-mined (175):
TLR4, FPR1, IL4, CXCL8, IL13, VDR, GLT6D1, CD14, IFNG, IL1RN, CAMP, CTLA4, DEFB1, HLA-DQB1, HLA-DRB1, ITGB2, S100A8, CCL2, IL36RN, IL37, BRINP3, CDKN2B-AS1, CCR5, CSF1, FCGR3A,
FCGR3B, HLA-DQA1, IGF1R, ITGAM, MMP8, NOS2, TNFRSF11B, PLG, STAT1, WNT5A, IL17C, IL23A, NOD2, RBM45, ALOX5, APOH, BAD, CFB, PRDM1, BTF3P11, CASP8, CASP9, CD28, CDB2, CDKN2A,
CDKN2B, CDX2, CLU, CCR6, KLF6, CSF3, CTSD, CYBA, CYP1A1, DGKA, DECR1, DEFA1, DEFB4A, ATN1, ELN, ESR2, FCAR, FCGR2A, GATA3, GC, GNAS, CXCR3, GSTM1, GSTT1, HLA-A,
HLA-B, HLA-C, HSPB1, HSPB2, HSPD1, IL1R1, IL2, IL2RA, IL12RB2, IL17A, IL18, INHA, CXCL10, IRF5, ISG20, ITGAL, KCNJ5, LCN2, LRPAP1, LTA, LTF, SMAD4, SMAD7, MBL2, CXCL9,
MKLN1, MMP1, MMP2, MMP3, MMP9, MPO, MT-CO2, MUC2, MUC5AC, MUC6, NOTCH1, PAFAH1B1, SERPINA1, PI3, PON1, HTRA1, PRTN3, PTGS2, SCN4A, CCL3, SELE, SLC6A4, TRBV20OR9-2, TIMP2, TLR2,
TNFRSF1B, TP53, TPO, TYK2, VCAM1, ZNF136, IL1R2, ADAM23, HSPB3, CNOT8, TGFBRAP1, AIM2, CIRSR, SLC23A1, NOD1, IL24, PES1, IL17RA, KRT23, IL19, IL20, HSPA14, TREM1, SMPD3, SELENOS,
ADGRG6, BEGAIN, SLAMF7, EEFSEC, POPDC2, MMP25, MMP28, UBE3D, UCN2, SFXN1, GPRIN1, AP1S3, KRT25, CKAP2L, PYDC2, GPRC6A, IFNL2, IFNL3, IFNL1, H19, DEFA1A3, DEFA1B, CCR2, DEFB4B, MTCO2P12

Disease: Aggressive Periodontitis
UMLS: C0031106
